# Obstructive Ureterocele

Organism: Homo sapiens
Source: DisGeNET, all sources
Class: Disease or Syndrome

Score below 0.1, mostly text-mined (25):
AIF1, ALB, BGN, DUSP6, EGF, FCGR3A, FCGR3B, FOXA1, HSPB1, HSPB2, MCAM, MMP3, MYC, NOTCH1, SOX9, TGFB1, VCL, VEGFA, HSPB3, PARP3, PRDX3, CARD8, SLC39A1, NOD2, TET1

UMLS: C4049883
